# PMC3728595-srep02327-s1.pdf-27-ZBTB1 ZBTB1

Organism: Homo sapiens
Source: Enrichr library Rummagene transcription factors
Set type: gene sets mined from supplementary tables of open-access papers
Resource: https://rummagene.com/

Genes (73):
- ABCB4 (ATP binding cassette subfamily B member 4)
- ALOX5 (arachidonate 5-lipoxygenase)
- ANKS6 (ankyrin repeat and sterile alpha motif domain containing 6)
- AP1S2 (adaptor related protein complex 1 subunit sigma 2)
- ARHGAP17 (Rho GTPase activating protein 17)
- BBX (BBX high mobility group box domain containing)
- CASK (calcium/calmodulin dependent serine protein kinase)
- CCR9 (C-C motif chemokine receptor 9)
- CCT8 (chaperonin containing TCP1 subunit 8)
- CD99L2 (CD99 molecule like 2)
- CDC14A (cell division cycle 14A)
- CSTB (cystatin B)
- CYBA (cytochrome b-245 alpha chain)
- DPPA4 (developmental pluripotency associated 4)
- EIF2AK4 (eukaryotic translation initiation factor 2 alpha kinase 4)
- ENC1 (ectodermal-neural cortex 1)
- ETFA (electron transfer flavoprotein subunit alpha)
- FAH (fumarylacetoacetate hydrolase)
- FAM117A (family with sequence similarity 117 member A)
- FCGR2A (Fc gamma receptor IIa)
- FCGR2B (Fc gamma receptor IIb)
- FCGR2C (Fc gamma receptor IIc (gene/pseudogene))
- GAPDH (glyceraldehyde-3-phosphate dehydrogenase)
- GAPT (GRB2 binding adaptor protein, transmembrane)
- GSPT1 (G1 to S phase transition 1)
- IGSF8 (immunoglobulin superfamily member 8)
- IKBIP (IKBKB interacting protein)
- KCNIP2 (potassium voltage-gated channel interacting protein 2)
- KIN (Kin17 DNA and RNA binding protein)
- LRRC8C (leucine rich repeat containing 8 VRAC subunit C)
- LYST (lysosomal trafficking regulator)
- MAPRE2 (microtubule associated protein RP/EB family member 2)
- MAT2A (methionine adenosyltransferase 2A)
- MIB2 (MIB E3 ubiquitin protein ligase 2)
- MINAR1 (membrane integral NOTCH2 associated receptor 1)
- MINPP1 (multiple inositol-polyphosphate phosphatase 1)
- MMACHC (metabolism of cobalamin associated C)
- NAA35 (N-alpha-acetyltransferase 35, NatC auxiliary subunit)
- NEK6 (NIMA related kinase 6)
- NPHP1 (nephrocystin 1)
- NUFIP2 (nuclear FMR1 interacting protein 2)
- PASK (PAS domain containing serine/threonine kinase)
- PEA15 (proliferation and apoptosis adaptor protein 15)
- PIK3AP1 (phosphoinositide-3-kinase adaptor protein 1)
- PLXNA3 (plexin A3)
- POMP (proteasome maturation protein)
- PSMD8 (proteasome 26S subunit, non-ATPase 8)
- PTPRF (protein tyrosine phosphatase receptor type F)
- RALGPS2 (Ral GEF with PH domain and SH3 binding motif 2)
- RBM3 (RNA binding motif protein 3)
- RELCH (RAB11 binding and LisH domain, coiled-coil and HEAT repeat containing)
- ROMO1 (reactive oxygen species modulator 1)
- SCAF11 (SR-related CTD associated factor 11)
- SDHA (succinate dehydrogenase complex flavoprotein subunit A)
- SDK2 (sidekick cell adhesion molecule 2)
- SEMA3G (semaphorin 3G)
- SGSH (N-sulfoglucosamine sulfohydrolase)
- SIK2 (salt inducible kinase 2)
- SKAP2 (src kinase associated phosphoprotein 2)
- SNX13 (sorting nexin 13)
- SPN (sialophorin)
- STX6 (syntaxin 6)
- THAP2 (THAP domain containing 2)
- TSPYL4 (TSPY like 4)
- UFD1 (ubiquitin recognition factor in ER associated degradation 1)
- USPL1 (ubiquitin specific peptidase like 1)
- WDR5B (WD repeat domain 5B)
- XPOT (exportin for tRNA)
- YIPF3 (Yip1 domain family member 3)
- YLPM1 (YLP motif containing 1)
- ZNF274 (zinc finger protein 274)
- ZNF318 (zinc finger protein 318)
- ZYG11A (zyg-11 family member A, cell cycle regulator)

Study: PMC3728595
